Organism: Rattus norvegicus
Source: miRDB v6.0
Method: targets predicted by MirTarget, scored from 50 to 100; a score above 80 is most likely real

Predicted targets, score 80 to 90 (54):
- Agmo (alkylglycerol monooxygenase)
- Arl13b (ARF like GTPase 13B)
- Atp1b4 (ATPase Na+/K+ transporting family member beta 4)
- Cast (calpastatin)
- Ccnl1 (cyclin L1)
- Cdkn1b (cyclin-dependent kinase inhibitor 1B)
- Cfl2 (cofilin 2)
- Clvs1 (clavesin 1)
- Cox20 (cytochrome c oxidase assembly factor COX20)
- Dcdc2a (doublecortin domain containing 2a)
- Dmc1 (DNA meiotic recombinase 1)
- Edrf1 (erythroid differentiation regulatory factor 1)
- Elac1 (elaC ribonuclease Z 1)
- Esrp2 (epithelial splicing regulatory protein 2)
- Fktn (fukutin)
- G6pc1 (glucose-6-phosphatase catalytic subunit 1)
- Gabrg1 (gamma-aminobutyric acid type A receptor subunit gamma 1)
- Gar1 (GAR1 ribonucleoprotein)
- Gins3 (GINS complex subunit 3)
- Idh3a (isocitrate dehydrogenase (NAD(+)) 3 catalytic subunit alpha)
- Ifnar1 (interferon alpha and beta receptor subunit 1)
- Insc (INSC, spindle orientation adaptor protein)
- Invs (inversin)
- Irx2 (iroquois homeobox 2)
- Kif2a (kinesin family member 2A)
- Mapk6 (mitogen-activated protein kinase 6)
- Mepe (matrix extracellular phosphoglycoprotein)
- Myh11 (myosin heavy chain 11)
- Npl (N-acetylneuraminate pyruvate lyase)
- Nudt13 (nudix hydrolase 13)
- Pard6b (par-6 family cell polarity regulator beta)
- Pde1c (phosphodiesterase 1C)
- Plet1 (placenta expressed transcript 1)
- Ppp3ca (protein phosphatase 3 catalytic subunit alpha)
- Ppp4r3a (protein phosphatase 4, regulatory subunit 3A)
- Pros1 (protein S)
- Ptprc (protein tyrosine phosphatase, receptor type, C)
- Rpp25 (ribonuclease P/MRP subunit p25)
- Rsrc2 (arginine and serine rich coiled-coil 2)
- Slc11a1 (solute carrier family 11 member 1)
- Spag9 (sperm associated antigen 9)
- Spata18 (spermatogenesis associated 18)
- Taf7l (TATA-box binding protein associated factor 7-like)
- Tmem132b (transmembrane protein 132B)
- Tmem218 (transmembrane protein 218)
- Tpbg (trophoblast glycoprotein)
- Trps1 (transcriptional repressor GATA binding 1)
- Ttc13 (tetratricopeptide repeat domain 13)
- Vav3 (vav guanine nucleotide exchange factor 3)
- Vkorc1l1 (vitamin K epoxide reductase complex subunit 1L1)
- Vom2r18 (vomeronasal 2 receptor, 18)
- Yaf2 (YY1 associated factor 2)
- Yju2 (YJU2 splicing factor)
- Zbtb10 (zinc finger and BTB domain containing 10)

Predicted targets, score 90 to 100 (29):
Acsl4, Armc10, Bltp3b, Cdk8, Chm, Cited2, Ddr2, Eif4e3, Ercc8, F13b, Golm2, Hdgfl2, Hp1bp3, Kcnab1, Kcnq5, Lamp3, Oma1, Paip1, Pak2, Pax8, Perm1, Phf12, Plekha3, Rpgrip1l, Rwdd3,
Sec23b, Sema3c, Trhde, Tsc2

Transcript models since retired from RefSeq, score 80 or more (3):
- NM_001108213
- NM_001108180
- NM_001012191

microRNA: rno-miR-1297
